Kinase: STK17A (serine/threonine kinase 17a)
Species: Homo sapiens
Database: KEA3, PhosD.All library
Content: substrates predicted by PhosD

Predicted substrates (1119):
PLRG1, MTA1, TNRC6A, AURKB, RAB7A, KCND3, ZHX2, CDK6, KAT5, CUL1, RALY, FGR, ETS2, GATA1, DEK, RFC1, MLXIPL, MRTFA, NR2C1, MSI2, PARK7, NOVA1, KIT, MIDEAS, TRA2A,
EDC4, TP53BP1, CHEK2, INPP5D, UBB, UBE2D1, MKRN3, ASAP2, DDX17, MET, HSF2, NR4A2, ARID3A, VCAM1, CHFR, IPO11, KDR, ERF, CNBP, SRPK2, RNF146, FN1, FMR1, MATR3, FANCM,
PDGFRA, PCBP1, CNOT9, IGF2BP3, IFIH1, COPS2, PPIE, PSTPIP1, MCM4, MNAT1, HNRNPK, CAMK4, HNRNPH3, ZNF160, WRN, CETN2, NCOR2, PTBP1, HDAC6, IGSF8, CBLC, ELK1, AKAP8, IL7R, NUP214,
FBXW8, COPS6, CUL3, CHERP, SMARCAD1, RIPK3, CDK2, USP5, PIR, DDX3X, XAB2, S100A11, LIG3, RIC8A, ZEB2, PINX1, MDC1, RPS11, MCM2, PPP1R12A, DBF4, SUMO4, GIT2, DEAF1, TRIP12,
PHYHIP, ATF2, UBL4A, ERCC3, GRB2, BCAR3, PSMD14, SMG1, MAPK8IP2, TSG101, XPO7, BUB3, TEX10, COPS4, PPIL1, ABL1, ZFR, PARP1, KCNA5, DAZL, THOC6, TRIM54, RBM26, CTNNBL1, HIRA,
JAK3, IRF3, CLK2, ACIN1, SSB, VRK1, PIK3CA, CBX5, ICAM1, SNUPN, DDX20, TBL1XR1, PCBP2, PTPRJ, LIMA1, MAP3K14, LIG4, NBN, CORO2A, CD19, LRIG1, PSMD1, PSMD11, GSK3A, FLNC,
PIK3R3, UPF3B, RANGAP1, PLAGL1, PTK6, PIK3R1, CHEK1, MARCHF5, CCNL1, ZSCAN18, PPP1R10, SF3B1, NCOR1, SLA, IPO5, SALL3, DDX1, BCL3, PIK3R2, APTX, ITK, PIAS1, TRIM72, RBL1, COP1,
U2SURP, NEK9, SNX18, CBLB, MNT, USP25, SMAD2, MYF6, NXF3, UBE2E2, KEAP1, XRCC4, IRF6, RXRA, HNRNPH2, ATF7IP, HNRNPUL2, ARHGEF7, SH3GL2, FNBP1, STAT1, LZTR1, FLNA, AP2A1, RNF11,
ESRP2, ZBTB1, NR1D2, PML, WT1, CASK, RAPSN, RAN, UBE2N, HNRNPM, REST, EIF4A1, DDX18, RGPD5, UBD, NEK6, DDB1, QKI, KDM5B, USP49, PCBP3, DZIP3, AP1B1, CDK1, GFI1,
ROCK2, SUZ12, RBM5, TRIM5, STK38L, PAK1, MYC, PIK3CB, PSMA3, TNS4, RPS24, STAT2, TGFBR1, UPF2, ZYX, DOCK4, NIPBL, ELL, PPP2R1B, PMS1, PACSIN1, EGFR, DICER1, USP9X, SPTAN1,
MCRS1, XRCC6, PPP2R5E, KDM2A, LIMCH1, RBM48, CCND1, RIPK1, MAU2, SORBS3, GPN1, BAZ1B, BBX, CCNB1, FBXW4, RACK1, ZBTB7B, RIOK1, CHD4, PTK2B, HLTF, TRIM8, PRKAR1A, KRIT1, RNPS1,
MAPK11, FKBP5, RBM10, CDC5L, CHTF18, PRKAR1B, ASB16, RPS6KA6, ITSN2, LCP2, BCL11A, E2F2, RASA1, KCNIP3, IL4R, ILK, DDB2, SOCS1, RPA2, CAND1, JAK1, MTA2, EIF5B, RNF144A, FBXO6,
RWDD3, NCAPG, YBX3, ZBTB18, ASB8, HLA-B, HNRNPD, CSNK1G2, SF3B2, PLK1, CPSF4, FCGR1A, PSMA5, TNPO2, MLXIP, MMS19, RFC2, NFKB2, SYNCRIP, ANKRD28, PPIB, COPE, DDX5, TRRAP, STAP1,
HOXA2, NUFIP1, MYO1F, TRAF2, HNRNPA2B1, SP100, E2F5, DRG1, RIF1, ESR1, SFPQ, SUV39H1, STAT3, SH3GL1, DNMT1, TAP1, IKZF1, ZNF16, TBK1, HERPUD1, SMAD9, FKBP8, CSNK2A2, DNMT3L, TNPO1,
DTX3L, CD3E, LRRK2, ETS1, DNMT3B, KIF1B, CBX8, EPS8, FOXL2, DAXX, RAB13, MCM6, ZNRF1, CCNH, BCL11B, UBASH3B, NR5A1, MAP3K8, ERG, SNIP1, SMARCA2, UBE2T, OSTF1, AURKA, IPO13,
CDC40, U2AF1, IRF5, PIAS3, HCK, HNRNPA0, ELAVL1, UBQLN2, CCNF, CORO1C, EIF4G2, PRKD2, AGTPBP1, RET, PSIP1, SUMO1, DCUN1D1, RBBP5, MUL1, BACH1, RAB9A, AIRE, BMAL1, BRCA1, EIF5,
CAPNS1, TP63, NSD3, GPS1, PLAGL2, PAX1, CRNKL1, RCOR1, NLK, IKZF3, LYN, F8A1, HIPK4, EZH2, RAD51, VAV1, ARF6, TERF2IP, HIPK3, HGS, AP2B1, H1-2, SP1, IKBKE, BUB1,
PTPN6, MYBL1, NFKBIB, RAD17, CDK4, FHL2, RNF10, ZCCHC8, ABI1, SKI, CDK12, CAMKK1, YES1, RAB5C, RAB1B, SRSF7, CCNE1, ELOC, NCBP1, ASB2, SF3A2, PRPF4, RFWD3, CPSF7, VCP,
EPOR, RAPGEF3, ABCA1, RAB11B, POT1, DDX39B, TRIM33, WDHD1, PAX8, PDS5A, EFTUD2, ING3, PRKAA2, EFCAB6, ARID1B, RPL24, KMT2A, LIMS1, DAZAP1, TOLLIP, CNTN2, SRPK3, RUVBL1, RNF185, RELB,
NFKBIA, TRIM63, DHX36, CUL5, PRMT2, CBX4, RFC4, UBE2V1, CAMK2A, PARP12, ZBTB44, SNRNP40, SREK1, KLF8, WDCP, PSMA4, ZAP70, ZNF24, CSE1L, RBM7, INSR, RBFOX2, USP39, CASP8AP2, SF3B3,
DDX46, SRGAP3, TIAL1, RFC3, TP73, BLM, IPO7, TRAF4, CRK, CSNK2A1, CUL2, BLNK, ERBB2, CRKL, HNRNPAB, TRIM41, FHL1, TRIP13, TAF3, CAMK2G, PPP2R1A, INO80, ZFP57, DAZ1, PACSIN3,
CORO1B, GMEB1, UBE2M, FYB1, E2F4, BBS1, CHD8, ZNF451, ASB3, SRSF9, ADNP, PRPF8, UBE2E1, USP14, XPO5, NUCB1, PSMC3, UBE2K, IFIT1, SRSF4, GTF2B, ERCC6, CTR9, STK38, WDR3,
DCAF8, RNF144B, SMAD1, PSMA2, PAK4, SP3, RAVER1, RAD54B, FOXO4, BTK, WDR83, UBE2D3, CSNK1A1L, NR3C1, SAFB2, RAD54L2, TERF1, MAPK14, PAXIP1, CBL, KHDRBS1, CHUK, USP28, PXN, NHEJ1,
MITF, PSMC6, TYK2, DIDO1, CAMK1D, TARDBP, PPARA, BCL6, SUMO3, SOX4, ADAR, PTPRG, NVL, SMARCC1, WDR77, UBA52, PIAS4, CDKN2A, RBX1, TRIM28, NFATC1, SMARCC2, NTRK1, BIRC3, POU5F1,
RBBP6, ZNF638, RPA1, LIN28A, GMEB2, COPS3, MAP3K7, SCAF11, CNOT6L, RHOA, HIF1A, COL7A1, SALL1, DHX15, MEX3B, GEMIN5, PTK2, TBL1X, GAS7, UBE2E3, NR3C2, YY1, ATR, PRKDC, SCAF4,
KLF1, NACC2, MPHOSPH8, XPOT, XRCC1, ARNT, MARK2, U2AF2, PSMD12, BCAM, CHD7, SRBD1, SH3GLB1, CD2AP, HIPK2, SMARCA4, RNF2, MIB1, BAG1, HNRNPH1, SORBS2, RBM22, PSMC1, CDKL2, RAB2A,
SRCAP, RBM15, FUBP3, HNF4A, EEF2K, IGSF21, CAMK1, POLR2C, SUGP1, TTN, NUCLEOLIN, MCM8, ARID2, RNF8, PTBP2, SRI, APC, SUMO2, ARID1A, SRSF6, MCM7, ATXN7, CSNK1A1, MCM5, CBX1,
HNRNPU, EPHB2, STAT5B, EIF4A3, GTF2E2, EML4, PRP4K, GPKOW, PSMA7, GRK5, SATB1, FLT3, ZBTB16, SH3BP2, TAOK2, PTPRB, MYOG, PRKN, RAB35, XPO1, RBM38, GRAP, RCN2, LTK, CWC22,
PSMC5, WDR91, NONO, CTNNB1, TOMM70, TCF7L2, HSF2BP, TCF3, SGK1, RUVBL2, BIN1, SREBF2, CFTR, TRAF5, CD33, TFE3, RORA, EPHB1, AR, SF3A1, PSMD7, MAPK13, UBE2D2, RBBP7, YBX1,
LNX2, IRF7, GATAD2B, AKT1, SIX3, WDR82, ARF4, RNF115, CDK9, WDR20, RIPK2, HNRNPA1, SMARCE1, TRIM55, E2F7, RPL8, SCYL2, SHPRH, SRSF5, PHC1, UBE2G1, SRSF10, RECQL5, MXD1, ING1,
XPO6, MAP2K5, ZMYM2, CUL4B, EIF5A, NUCB2, MELK, CDK7, CHD3, RPAP3, PEX10, NAPA, CDC6, MYRF, MAP3K5, ZNF689, HCFC1, NCOA1, PBRM1, STUB1, RPA3, PRPF6, POLDIP3, ARRB1, ZMYND11,
SPI1, TEK, CDC7, OTUD7B, SDF4, G3BP1, PSMA1, XIAP, EEF2, ZHX3, SYMPK, MAPK8, UBE2I, CSDE1, RAB10, REPIN1, SRSF2, RAB11A, CKAP5, MTREX, CELF1, ITSN1, RFC5, MYB, SAFB,
NFKBIE, HNRNPCL1, EP400, PEX5, BIRC7, SRSF1, STAP2, HNRNPUL1, UPF3A, ZRSR2, CD4, CIRBP, SMAD3, UHRF2, RNF128, UNC119, ZNF646, MAPK3, ARFGEF1, NMI, RARA, TNFAIP1, UBE2G2, VAV2, ARIH2,
ABCF3, SORBS1, RAB14, HNRNPDL, IRF1, SH3KBP1, NIN, HSF1, RAI14, MAP3K11, MYO1E, CORO1A, CLTC, PCGF2, NR1H2, FLT1, PRKCZ, PLCG1, XRN2, HNRNPA3, TRPS1, EWSR1, EHMT1, AXL, TOP3A,
HIPK1, SLA2, DMAP1, KPNB1, NFX1, RICTOR, CCNA2, TBX21, PSMD6, ECT2, FBXW11, DBNL, SOCS6, UBE2L3, SLU7, ENO2, XPA, TRIM32, CAPN1, EEA1, SNRNP70, CUL4A, ORC4, REL, PDLIM7,
RBM25, SH2B2, PTPN11, LONRF3, XPO4, BMI1, HNRNPC, RNF126, COL14A1, CHD1L, SPTA1, NKD2, LMO4, PRKCQ, AP2A2, EIF4B, MAPK1, RELA, MAP3K3, HNRNPF, RAB8A, POLR2J, CDC42, TRIM27, NTPCR,
UBE2L6, FLI1, SMARCAL1, ATM, CIAO1, IRF8, ORC1, PKP3, STAT5A, TRIM15, PNKP, MLX, WAPL, STK17A, IRF9, TFAP4, ING2, RPS6KB1, TRA2B, EPAS1, NXF1, SREBF1, EHMT2, DHX9, ASB15,
SMARCA5, RBL2, PPARGC1A, NR5A2, RBM4, MST1R, EPHA2, MAP3K1, FUS, HRNR, MAPK6, PABPC1, SYK, ZNF106, TAL1, UHRF1, UBQLN4, BARD1, DNMT3A, RPS3, TDP2, RANBP2, TCF4, PABPC4, CBX6,
VRK2, N4BP2, APEX1, NFKB1, SRPK1, IVNS1ABP, FYCO1, ACTN1, CTTN, RAC3, RIGI, KDM1A, IGF2BP1, MCPH1, PAN2, FOXP1, RCHY1, NCK1, TRAF6, TTI2, RARB, EGR2, PAX3, VRK3, SHC1,
TAF15, RBM14, ASAP1, TRIM21, NSD2, EPHA8, KHDRBS2, PTPRO, HRAS, SRSF3, TBP, SARNP, EIF2S1, RAB1A, GZF1, RAD23A, NOTCH1, GRAP2, KPNA2, RHEB, PACSIN2, SF3B4, SMAD4, PCGF6, ZBTB17,
APLF, RBM27, PDGFRB, MYBBP1A, GTF3C2, HERC2, PTPRK, ZNF827, TAF5, NCK2, DDX23, IGF1R, SKIL, HINFP, RBM8A, CSK, SGTA, HMGB1, TTI1, SRSF11, RBM39, BCAR1, PRKCA, HTT, IFIT3,
FMNL1, FOXO1, SOX2, PPP1R13L, UBE2R2, LMO7, JAM2, DDX21, CBX3, TOPORS, TNIK, FGFR2, TNS3, SSRP1, ZHX1, BLK, HDGF, COPS5, SOX10, RIOK3, HIC1, NEDD8, WDR33, HNRNPL, STK3,
RNF111, MGRN1, SEH1L, PRKACA, UBASH3A, LCK, RB1, PRPF19, SF1, ZC3H13, ISG15, TRAF3, RAB6A, EIF1AX, ARRB2, LEF1, ZFPM2, INPPL1, POLL, PSMC2, NOTCH3, DDX42, LIN28B, FYN, SNRNP200,
EED, HNRNPR, PHF10, HCFC2, AHR, SUV39H2, MYOD1, GIT1, E2F1, ALYREF, AMPH, DLX3, MXD4, GSK3B, POLR2H, RAB6B, SH3GL3, TRPV1, PIAS2, PSPC1, TONSL, NGLY1, DPF2, MDM4, TP53,
UBE2D4, ETV6, RPA4, PA2G4, KHDRBS3, SRC, MTOR, TLE1, COPA, TRIM23, RAD18, ZNF33B, MAPK9, RBBP4, RBMX, USP16, CSF1R, TEX11, NR2C2
